Organism: Homo sapiens
Source: ChEA3 tissue library, lung
Content: genes co-expressed with the factor in samples of this tissue

Co-expressed genes (300):
CT45A8, CT45A9, ZNF841, PLK5, RP11-21I4.2, TDRD9, OR13Z1P, ZNF560, RP13-492C18.2, BNIP3P9, OR13Z2P, UBA6, AACSP1, BNIP3P24, TEX15, ZNF727, NF2, ZNF525, VN1R85P, MTATP6P16, VN2R19P, BNIP3P22, ZNF528, CILP2, CT45A2,
MTCO2P16, SMC1B, ZNF732, SHOC1, ZNF833P, RNF113B, RP11-478C6.6, ZNF702P, PCDHA7, ZNF43, ANLN, ZNF880, CTD-2245F17.3, PALS1, MEIOB, CSH2, ZNF432, XAGE1B, BNIP3P39, DHRS2, ZNF736, TMED8, ARF4P3, MTCO2P32, RP3-344J20.1,
RP11-154P18.2, PLEKHG4, CTD-2331H12.5, ZNF681, ZNF730, ZNF114, ZNF229, BNIP3P17, ZNF544, BNIP3P29, ALKBH8, UHMK1, TCAM1P, ZNF845, RAP1GAP2, ZNF28, ZNF418, WNT9A, ARL14EPL, RIMBP3C, CT45A1, RP1-209B9.2, RP11-857B24.2, SLC5A4, PRPS2,
TRIM60P17, AC006130.4, MTND5P31, AC119403.1, ZNF714, VN1R28P, THOC5, RP11-21I4.3, RP11-20I20.1, BRIP1, ZNF606, PES1, PRSS23, RASAL2, ERVV-2, ZNF542P, ZIK1, PCDHB15, PCDHB8, RPEP2, RP11-337C18.4, IMPDH2, CIMAP1D, SF3B3, ZNF274,
NETO2, ZNF107, ERCC6, ZNF93, CTD-2561J22.2, ZNF680, CCT3, NUP205, UHRF1, PCDHA1, PCDHA2, CGB8, ZNF559-ZNF177, HSPD1P11, CGB1, RP11-210N13.1, CCDC185, MGA, CYP1B1, ANKRD13A, U2SURP, ZNF468, ERVV-1, PDP1, SLC25A36P1,
FTCD, ZNF85, SLC26A6, GATAD2A, VN1R37P, RP3-344J20.3, RP11-78F17.3, CENPE, GLS, PGM2, ZNF726, CT83, ZNF610, ZNF883, CEP164, TAB3, ENAH, MOCS1P1, AC008268.2, SLC30A9, RUMY3, LETM1P2, HNRNPDLP4, ZNF626, CATSPERT,
SELENOI, ZNF135, OR6L2P, BNIP3P10, ATP11C, DUSP5P1, PEG10, FER1L4, TRIM6, ANKRD33, RP11-96J15.1, NAA30, AC009310.1, DYNC2H1, RP11-219A15.1, RP3-405J10.5, DHX15, AF186192.5, CTD-2331H12.8, HEATR1, OR7M1P, RFC1, PCDHA3, BNIP3P42, IARS1,
ART2P, HTR2C, ZNF572, TJP2, DNMT1, HLTF, TIGD7, DOCK11P1, CTD-2540L5.9, PPP2R5E, GBX1, ZFP90, FOXRED2, NBPF8, HDGF, XAGE1A, PYGL, LIMA1, BNIP3P20, PRR14L, GUSBP6, YBX1P8, GCNT1, NUP155, CNTNAP4,
GEMIN5, TASOR2, RACGAP1, RP11-535M15.2, CHD8, RP11-754I20.1, ERBIN, PRR11, EPRS1, TWF1, ANAPC1, EIF4A1, TRIM55, HUWE1, DIP2B, ZNF300, MAVS, TSR1, RP11-167P23.4, CGB2, FANCM, BNIP3P8, SUPT16H, RP11-715L17.1, RNF17,
CH17-140K24.5, CAB39, NUP133, MAEL, CENPF, SLC10A5, PCDHB13, RP11-589M2.1, KIF20B, RPL26, ZNF733P, IGHVIII-38-1, STK35, KNL1, HOMER2P1, AC018696.1, RRN3, ZNF257, GTF2IP6, ZNF887P, RASA1, PCDHGA2, NUP188, ZSCAN18, ARFGEF1,
AHCTF1, RNF212, CTC-260E6.12, ZNF761, KARS1, TOPBP1, SNX18P24, RP11-344E13.1, RHEBP3, TASOR, DHX40, RP11-478C6.5, PGAM1P7, ZNF354C, MCM4, RP11-255H23.2, LAPTM4B, CCT5, FAM120A, CU104787.1, RP11-263F14.3, PAGE5, MTND2P4, NBN, ZNF677,
AC006548.26, ZNF239, RFWD3, NUF2, HMGB3P21, PITPNM3, MAP3K9, SH3RF2, ZNF286A, TRIO, MBTPS1, CTBP2P1, ZNF582, MICAL3, EXOSC2, EIF3B, FRYL, TRMT5, ADAR, CTB-60B18.15, ADGRA3, KDM2A, SPATA12, GTF3C4, RP11-758M4.3

Transcription factor: ZNF676 (zinc finger protein 676)
